GO term: L-cysteine transmembrane transporter activity
Species: Xenopus tropicalis
Database: Gene Ontology annotations
Description: Enables the transfer of L-cysteine from one side of a membrane to the other.
Identifier: GO:0033229
Parent terms: is a sulfur amino acid transmembrane transporter activity; is a neutral L-amino acid transmembrane transporter activity; is a L-amino acid transmembrane transporter activity
Aspect: molecular function
Evidence codes: IBA biological aspect of ancestor

Genes annotated directly (2):
- slc1a1 (solute carrier family 1 (neuronal/epithelial high affinity glutamate transporter, system Xag), member 1): enables, IBA
- mfsd12 (major facilitator superfamily domain containing 12): enables, IBA
